Organism: Macaca mulatta
Source: Gene Ontology annotations
Aspect: cellular component
Evidence codes: IEA electronic annotation

Genes annotated directly (1):
- S100A9 (S100 calcium binding protein A9): part of, IEA

GO term: S100A9 complex
A protein complex composed of a S100A9 dimer and capable of binding to toll-like receptor 4 (TLR4) and the receptor for advanced glycation end products (RAGE) initiating signal transduction through NF-kappa-B pathways. Transports arachidonic acid between the cytosol and the NADPH oxidase complex at the plasma membrane in neutrophils as part of an inflammatory signal cascade leading to an oxidative burst. Complexes with microtubules to increase cell motility.
Identifier: GO:1990662
Synonyms: S100A9 homodimer
Parent terms: is a transmembrane transporter complex
